# mitochondrial transmembrane transport

Organism: Rattus norvegicus
Source: Gene Ontology annotations
Aspect: biological process
Evidence codes: IBA biological aspect of ancestor; IDA direct assay; IEA electronic annotation; ISO sequence orthology; ISS sequence or structural similarity

The process in which a solute is transported from one side of a membrane to the other into, out of or within a mitochondrion.

Genes annotated directly (9):
- Slc25a40 (solute carrier family 25, member 40): involved in, IEA
- Ucp1 (uncoupling protein 1): involved in, IDA PMID:22952235; IBA; IEA; ISO
- Vdac2 (voltage-dependent anion channel 2): involved in, IBA; ISO
- Ucp2 (uncoupling protein 2): involved in, ISS; IBA; IEA; ISO
- Vdac1 (voltage-dependent anion channel 1): involved in, IBA; ISO
- Slc25a39 (solute carrier family 25, member 39): involved in, IEA
- Col6a1 (collagen type VI alpha 1 chain): acts upstream of or within, ISO
- Sfxn3 (sideroflexin 3): involved in, ISS; ISO
- Sfxn2 (sideroflexin 2): involved in, IEA; ISO

Genes annotated directly: involved in, IBA (4):
- AABR07051831.1
- Sfxn5 (sideroflexin 5)
- Vdac3 (voltage-dependent anion channel 3)
- Ucp3 (uncoupling protein 3)

Further genes annotated to more specific terms (35):
Tomm40l, Timm44, Taf7, Tomm20, Timm17b, Pam16, Timm17a, Mpc1l, Timm21, Slc25a29, Tomm70, Grpel1, Slc25a38, Dnlz, Tomm7, Tomm20l, Timm23, Cpt2, Tomm34, Tomm40, Tomm22, Samm50, Cpt1b, Romo1, Mpc2,
Hsp90aa1, Slc25a15, Abcb10, Slc25a20, Mpc1, Hspa4, Sfxn1, Grpel2, Timm50, Slc25a2

Identifier: GO:1990542
Parent terms: is a mitochondrial transport; is a transmembrane transport
Child terms with annotated genes: carnitine shuttle (3); import into the mitochondrion (29); export from the mitochondrion (1); mitochondrial L-ornithine transmembrane transport (4)
